GB2
Homo sapiens, Enrichr library DepMap CRISPR GeneDependency CellLines 2023

Set type: genes whose CRISPR knockout reduces the fitness of a cancer cell line
Resource: https://depmap.org/

Genes (366):
AARS2 ACOX1 ACSL3 ADAM11 ADAMTSL4 ADAT3 ADSS2 AGAP9 AHCYL1 AK2 ALG8 ALX3 ANKRD49 AQP12B AQP7 ARF1 ARHGAP11A ARHGEF7 ARID2 ASH2L ATG9A ATIC ATXN7L3 B3GAT3 B3GNT2
B3GNT4 BBLN BRAT1 BRD2 BRD7 BRK1 CA5A CABP2 CAD CAMLG CAND1 CARM1 CBX1 CD2BP2 CDC42SE1 CEP131 CEP55 CERS2 CHCHD3 CHKA CHMP1A CHTF8 CHTOP CKS2 CNN2
COASY COG4 COG5 COG6 COG7 COXFA4 CRK CROCC CSDC2 CTBP2 CTDNEP1 CWC25 CYB5B CYFIP1 DAXX DCPS DET1 DIAPH3 DLST DNLZ DOCK5 DPY19L2 DUXA EARS2 EDC4
EGFR EHMT2 EIF5AL1 EIF5B EIPR1 ELMO2 EMC1 EMC2 EMC4 EMC6 ESCO2 ESRRA EXOC8 EXTL3 FADD FAF2 FAM25A FARS2 FBLIM1 FBXO11 FGF19 FLII FOSL1 FPGS FRG2C
FUBP1 GAB2 GANAB GART GCN1 GET1 GET4 GFM1 GLMN GNPNAT1 GOLGA8N GOLGA8R H2AC21 H2AC7 H2AC8 H2BC3 H3-4 H3C11 HCN2 HEATR3 HEMK2 HJV HMGN1 HNF1A HNF1B
HNRNPA1 HSBP1 HSD17B10 HTT IDH3A IFITM2 ILK IMPDH2 INTS10 INTS13 INTS14 INTS15 IPO5 IPPK IST1 ITGAV ITGB1 ITPK1 JMJD6 JUN KAT2A KCNJ4 KCNK7 KCTD10 KDM8
KHSRP KIF18B KIFBP KMT5B KNTC1 KRAS KRTAP5-1 KRTAP5-3 KRTCAP2 LARP1 LARS2 LCE1B LEMD2 LGALS9B LIAS LLPH LRRC37B LSM12 LST1 LUC7L2 MAPK6 MAPKAPK5 MARCHF5 MARCHF6 MATN1
MBTPS2 METTL1 MGAT1 MKI67 MOGS MPRIP MRE11 MRPL11 MRPL12 MRPL20 MRPL23 MRPL47 MRPS2 MRPS25 MRPS6 MT1G MTA2 MTHFD1 MXRA7 MYO9B MZT2A NACA2 NAMPT NARS2 NCKAP1
NCOA4 NCOR2 NDUFV1 NF2 NFKBIE NFRKB NPEPPS NSMCE2 NSUN4 NUTM2A OR1E2 OR5L2 OST4 PARL PARS2 PAXIP1 PBRM1 PDPR PDS5B PEF1 PEX6 PFAS PGM3 PHF12 PIGV
PKN2 PLEKHM1 PMM2 PNRC2 POLG POLR1G POM121 PPA2 PPCDC PPCS PPM1G PPY PRAMEF18 PRKCI PRKCSH PRORP PRUNE1 PSMD9 PTBP1 PTDSS1 PTK2 PTMS QRSL1 RAB10 RAB18
RAB1A RAB35 RAB6A RAB7A RABIF RAD51B RANBP1 RARS2 RBM10 RBM47 RFK RFX5 RGP1 RHOF RILPL1 RILPL2 RNASEH2C RNF123 RNF168 RPIA RPRD1B RSRC2 RTTN SAMD4B SCG5
SCNM1 SCRT1 SCYL1 SDHA SDHB SEC62 SETD2 SETDB1 SHOC2 SIGLEC11 SLC25A26 SLC25A38 SLC25A5 SLC2A1 SLC35A2 SLC38A1 SLC3A2 SLC4A7 SLC7A1 SLC7A5 SMS SOCS3 SOS1 SPMAP1 SPRING1
SPTSSA SREBF1 SRM SSBP1 STAG2 STRIP1 STT3A TACC3 TADA1 TADA3 TAF5L TAF6L TAFAZZIN TEDC1 TEFM TFG THRAP3 TLN1 TM2D2 TMEM165 TMEM230 TMSB10 TOR2A TOX4 TPRKB
TRAF2 TRMT61A TRNAU1AP TSPYL5 TUBB4B TUBE1 TWNK UAP1 UBE2V1 UGP2 UMPS UNC50 UQCR11 USP18 UXS1 VAC14 VCL VDAC2 VEZT VPS26A VPS29 VPS36 VPS4A VPS52 VPS53
VPS54 VTI1B WDR73 WDTC1 WWTR1 XRCC2 YEATS2 YTHDF2 ZBTB7A ZC3H10 ZC3H13 ZEB1 ZNF593 ZNF658 ZNRD2 ZSWIM8
